Gene class: Elevated expression in Goblet cells (cell type)
Species: Homo sapiens
Database: Human Protein Atlas

Genes (419):
- PRR15L (proline rich 15 like): (cell type enhanced, 120.2 nCPM)
- HEPACAM2: (cell type enhanced, 619.3 nCPM)
- FRMD3: (cell type enhanced, 416.9 nCPM)
- OOEP: (cell type enhanced, 973.4 nCPM)
- MARVELD3: (cell type enhanced, 91.6 nCPM)
- MISP: (cell type enhanced, 251.5 nCPM)
- NR1I2 (nuclear receptor subfamily 1 group I member 2): (cell type enhanced, 9.4 nCPM)
- ENSG00000279073: (cell type enhanced, 26.3 nCPM)
- L1TD1: (cell type enhanced, 19.0 nCPM)
- RAB26 (RAB26, member RAS oncogene family): (cell type enhanced, 170.4 nCPM)
- FOXA2: (cell type enhanced, 81.1 nCPM)
- RPL36A: (cell type enhanced, 1513.4 nCPM)
- S100A6: (cell type enhanced, 11783.0 nCPM)
- CYP2S1: (cell type enhanced, 40.1 nCPM)
- ID2: (cell type enhanced, 803.5 nCPM)
- SIDT1: (cell type enhanced, 217.4 nCPM)
- B3GNT7: (cell type enhanced, 88.9 nCPM)
- SPIRE2: (cell type enhanced, 121.7 nCPM)
- CHST5 (carbohydrate sulfotransferase 5): (cell type enhanced, 25.4 nCPM)
- P2RX4: (cell type enhanced, 156.5 nCPM)
- URAD: (cell type enhanced, 101.7 nCPM)
- CCRL2: (cell type enhanced, 19.8 nCPM)
- NXPE4: (group enriched, 102.0 nCPM)
- GAS2L3: (cell type enhanced, 73.3 nCPM)
- TMEM236: (cell type enhanced, 99.4 nCPM)
- MNX1: (cell type enhanced, 40.2 nCPM)
- DGKQ (diacylglycerol kinase theta): (cell type enhanced, 29.7 nCPM)
- LTK: (cell type enhanced, 11.4 nCPM)
- SYTL5 (synaptotagmin like 5): (cell type enhanced, 102.1 nCPM)
- MYO7B: (cell type enhanced, 139.0 nCPM)
- MRPL53: (cell type enhanced, 16.5 nCPM)
- VIPR1: (cell type enhanced, 100.2 nCPM)
- SPINK4: (cell type enriched, 9485.8 nCPM)
- FUT6: (cell type enhanced, 89.4 nCPM)
- SLC12A2 (solute carrier family 12 member 2): (cell type enhanced, 688.5 nCPM)
- VILL: (cell type enhanced, 113.2 nCPM)
- RETNLB: (cell type enriched, 178.3 nCPM)
- SYNGR2: (cell type enhanced, 261.1 nCPM)
- FOXA3: (cell type enhanced, 310.7 nCPM)
- USH1C: (cell type enhanced, 114.4 nCPM)
- ZG16: (cell type enriched, 48497.2 nCPM)
- MUC13: (cell type enhanced, 930.6 nCPM)
- ELF3: (cell type enhanced, 1187.3 nCPM)
- LRRC26: (cell type enhanced, 582.6 nCPM)
- NOXO1: (cell type enhanced, 26.1 nCPM)
- STX19: (cell type enhanced, 61.6 nCPM)
- SLC50A1: (cell type enhanced, 166.4 nCPM)
- GPR153: (cell type enhanced, 109.9 nCPM)
- CAPN9: (cell type enhanced, 243.3 nCPM)
- STEAP1B: (cell type enhanced, 423.4 nCPM)
- ENSG00000286015: (cell type enhanced, 43.5 nCPM)
- TRPT1: (cell type enhanced, 95.5 nCPM)
- SLC35A1: (cell type enhanced, 79.0 nCPM)
- SLC2A10: (cell type enhanced, 84.3 nCPM)
- KLK15: (cell type enhanced, 45.0 nCPM)
- STBD1: (cell type enhanced, 3.5 nCPM)
- P2RY4: (cell type enriched, 1.8 nCPM)
- RPL17 (ribosomal protein L17): (cell type enhanced, 416.5 nCPM)
- C11orf24: (cell type enhanced, 63.1 nCPM)
- C9orf152: (cell type enhanced, 129.1 nCPM)
- CIST1: (cell type enhanced, 36.0 nCPM)
- PLCD1: (cell type enhanced, 55.0 nCPM)
- FSIP2: (cell type enhanced, 85.9 nCPM)
- SELENOK: (cell type enhanced, 799.0 nCPM)
- NEURL1 (neuralized E3 ubiquitin protein ligase 1): (cell type enhanced, 197.5 nCPM)
- ARPC4-TTLL3: (cell type enhanced, 13.4 nCPM)
- H3C12 (H3 clustered histone 12): (cell type enhanced, 82.3 nCPM)
- ANO7: (cell type enhanced, 125.3 nCPM)
- RASL11A: (cell type enhanced, 43.1 nCPM)
- CYP4F12: (cell type enhanced, 39.0 nCPM)
- CEACAM16: (cell type enhanced, 2.9 nCPM)
- SLC52A3: (cell type enhanced, 23.5 nCPM)
- EIF2S3B: (cell type enhanced, 12.1 nCPM)
- IL37: (cell type enhanced, 1.3 nCPM)
- LGALS9B: (group enriched, 67.7 nCPM)
- RASEF: (cell type enhanced, 413.0 nCPM)
- EIF5AL1: (cell type enhanced, 35.6 nCPM)
- TRPV3: (cell type enhanced, 13.2 nCPM)
- ERN2: (cell type enhanced, 269.7 nCPM)
- HOXD12: (cell type enhanced, 1.7 nCPM)
- CLDN3: (cell type enhanced, 1660.3 nCPM)
- DOP1B: (cell type enhanced, 250.1 nCPM)
- SLC6A7 (solute carrier family 6 member 7): (cell type enhanced, 26.9 nCPM)
- PRAC2: (cell type enhanced, 16.3 nCPM)
- TMEM176A: (cell type enhanced, 186.2 nCPM)
- PRRT1B: (cell type enhanced, 5.0 nCPM)
- HNF1A: (cell type enhanced, 13.2 nCPM)
- TCEA3: (cell type enhanced, 274.4 nCPM)
- MST1R: (cell type enhanced, 33.4 nCPM)
- PPP1R14D: (cell type enhanced, 47.8 nCPM)
- ELL3: (cell type enhanced, 1.2 nCPM)
- SLC27A4: (cell type enhanced, 278.0 nCPM)
- TRPM4: (cell type enhanced, 129.5 nCPM)
- SULT1C3: (cell type enhanced, 6.1 nCPM)
- FZD5: (cell type enhanced, 51.3 nCPM)
- AGR3: (cell type enhanced, 845.8 nCPM)
- DNAJC22: (cell type enhanced, 44.3 nCPM)
- IHH: (cell type enhanced, 50.7 nCPM)
- SIDT2: (cell type enhanced, 84.8 nCPM)
- SMIM44 (small integral membrane protein 44): (cell type enhanced, 1.9 nCPM)
- RBBP8NL: (cell type enhanced, 58.3 nCPM)
- ZNF296: (cell type enhanced, 26.0 nCPM)
- GPRIN2: (cell type enhanced, 47.6 nCPM)
- CCL15: (cell type enhanced, 7.8 nCPM)
- TMEM150B: (cell type enhanced, 13.0 nCPM)
- SRMS: (cell type enhanced, 15.7 nCPM)
- ADGRG7: (cell type enhanced, 41.5 nCPM)
- TFF3: (cell type enriched, 56753.5 nCPM)
- NDUFV2: (cell type enhanced, 87.5 nCPM)
- LIPH: (cell type enhanced, 561.2 nCPM)
- ENSG00000262660: (cell type enhanced, 22.0 nCPM)
- C1orf210 (chromosome 1 open reading frame 210): (cell type enhanced, 42.8 nCPM)
- TRPA1: (cell type enhanced, 74.3 nCPM)
- HLA-F: (cell type enhanced, 86.1 nCPM)
- CARD10: (cell type enhanced, 35.1 nCPM)
- ABHD17C: (cell type enhanced, 222.9 nCPM)
- LGALS4: (cell type enhanced, 3764.1 nCPM)
- AMN: (cell type enhanced, 297.3 nCPM)
- GSN: (cell type enhanced, 1203.4 nCPM)
- HOXA13: (cell type enhanced, 9.5 nCPM)
- CRACR2B: (cell type enhanced, 148.3 nCPM)
- MT-ND2 (mitochondrially encoded NADH dehydrogenase 2): (cell type enhanced, 16907.8 nCPM)
- IL17C: (cell type enhanced, 1.9 nCPM)
- TMEM61: (cell type enhanced, 63.5 nCPM)
- STXBP6: (cell type enhanced, 298.7 nCPM)
- MUTYH: (cell type enhanced, 8.0 nCPM)
- DYRK2: (cell type enhanced, 81.0 nCPM)
- BTNL3: (cell type enhanced, 96.3 nCPM)
- RASD2: (cell type enhanced, 15.4 nCPM)
- IQCM: (cell type enhanced, 93.4 nCPM)
- SACK1E: (cell type enhanced, 268.5 nCPM)
- TMEM44: (cell type enhanced, 44.2 nCPM)
- FRYL: (cell type enhanced, 849.0 nCPM)
- PTGER4 (prostaglandin E receptor 4): (cell type enhanced, 76.8 nCPM)
- FER1L6: (group enriched, 1164.9 nCPM)
- SQSTM1: (cell type enhanced, 340.9 nCPM)
- GPA33: (cell type enhanced, 292.6 nCPM)
- RUMY4 (RUMY family member 4): (cell type enhanced, 4.6 nCPM)
- COXFA4L3: (cell type enhanced, 1329.8 nCPM)
- KRTAP4-1: (cell type enhanced, 1.1 nCPM)
- AHCY: (cell type enhanced, 40.6 nCPM)
- HES6: (cell type enhanced, 116.7 nCPM)
- SMIM14 (small integral membrane protein 14): (cell type enhanced, 527.2 nCPM)
- AMIGO3: (cell type enhanced, 1.6 nCPM)
- VSIG2: (cell type enhanced, 250.5 nCPM)
- NANS: (cell type enhanced, 310.6 nCPM)
- CLCA1: (cell type enriched, 6414.5 nCPM)
- DISP2: (cell type enhanced, 35.6 nCPM)
- PTGDR2: (cell type enhanced, 2.2 nCPM)
- GAL3ST2: (cell type enhanced, 4.2 nCPM)
- RNF186: (cell type enhanced, 35.2 nCPM)
- CCDC68: (cell type enhanced, 73.0 nCPM)
- DQX1 (DEAQ-box RNA dependent ATPase 1): (cell type enhanced, 20.6 nCPM)
- GIPR: (cell type enhanced, 33.1 nCPM)
- MUC3A (mucin 3A, cell surface associated): (cell type enhanced, 159.1 nCPM)
- EEF1G: (cell type enhanced, 34.3 nCPM)
- SMIM22: (cell type enhanced, 1211.2 nCPM)
- GSDMB: (cell type enhanced, 81.5 nCPM)
- ARHGEF38: (cell type enhanced, 200.4 nCPM)
- POF1B: (cell type enhanced, 243.5 nCPM)
- RPS29: (cell type enhanced, 6552.2 nCPM)
- GALNT8: (cell type enhanced, 223.1 nCPM)
- HNF4G: (cell type enhanced, 290.7 nCPM)
- PWP2: (cell type enhanced, 4.1 nCPM)
- SLC26A6: (cell type enhanced, 41.4 nCPM)
- CDC42EP5: (cell type enhanced, 8.2 nCPM)
- VIT: (cell type enhanced, 73.0 nCPM)
- KREMEN2: (cell type enhanced, 18.6 nCPM)
- AOC1: (cell type enhanced, 119.5 nCPM)
- SMPDL3B: (cell type enhanced, 31.6 nCPM)
- EFNA2: (cell type enhanced, 20.9 nCPM)
- ARHGEF16: (cell type enhanced, 69.0 nCPM)
- MATN1: (cell type enhanced, 14.3 nCPM)
- FAM177B (family with sequence similarity 177 member B): (cell type enhanced, 257.5 nCPM)
- REG4: (group enriched, 4100.5 nCPM)
- NOL12: (cell type enhanced, 13.9 nCPM)
- BTNL8: (group enriched, 150.0 nCPM)
- APOBR (apolipoprotein B receptor): (cell type enhanced, 55.4 nCPM)
- PIGR: (cell type enhanced, 1754.4 nCPM)
- GNE: (cell type enhanced, 138.7 nCPM)
- C3orf52: (cell type enhanced, 213.1 nCPM)
- MYH14: (cell type enhanced, 353.6 nCPM)
- POLD4: (cell type enhanced, 216.6 nCPM)
- MBD3L3: (cell type enhanced, 1.6 nCPM)
- PRAC1: (group enriched, 595.6 nCPM)
- ENTPD5: (cell type enhanced, 127.2 nCPM)
- GALE: (cell type enhanced, 151.6 nCPM)
- CREB3L4: (cell type enhanced, 61.9 nCPM)
- ANKRD40CL: (cell type enhanced, 45.6 nCPM)
- KLF4: (cell type enhanced, 916.9 nCPM)
- OR8D4 (olfactory receptor family 8 subfamily D member 4): (cell type enhanced, 3.0 nCPM)
- SP5: (cell type enhanced, 5.6 nCPM)
- NPW: (cell type enhanced, 38.9 nCPM)
- RFLNA: (cell type enhanced, 62.1 nCPM)
- BEST2: (cell type enriched, 145.5 nCPM)
- FCGBP (Fc gamma binding protein): (cell type enriched, 10323.0 nCPM)
- ACY3: (cell type enhanced, 50.3 nCPM)
- SLC17A4: (cell type enhanced, 34.1 nCPM)
- RPS17: (cell type enhanced, 1738.9 nCPM)
- GALNT12 (polypeptide N-acetylgalactosaminyltransferase 12): (cell type enhanced, 209.6 nCPM)
- CHRNA7 (cholinergic receptor nicotinic alpha 7 subunit): (cell type enhanced, 23.8 nCPM)
- CDX2: (cell type enhanced, 193.7 nCPM)
- ATP2C2: (cell type enhanced, 228.0 nCPM)
- MALRD1: (cell type enhanced, 221.3 nCPM)
- SGSM3: (cell type enhanced, 111.7 nCPM)
- TMEM54: (cell type enhanced, 314.6 nCPM)
- LGALS2: (cell type enhanced, 310.1 nCPM)
- B4GALNT2: (cell type enhanced, 72.5 nCPM)
- HID1: (cell type enhanced, 116.1 nCPM)
- QTRT1: (cell type enhanced, 173.5 nCPM)
- BATF2: (cell type enhanced, 17.2 nCPM)
- IL17RE: (cell type enhanced, 96.8 nCPM)
- BNIP5 (BCL2 interacting protein 5): (cell type enhanced, 303.1 nCPM)
- PLS1: (cell type enhanced, 291.9 nCPM)
- ANXA13: (cell type enhanced, 173.1 nCPM)
- ATOH1: (cell type enriched, 287.6 nCPM)
- SATB2: (cell type enhanced, 280.1 nCPM)
- GNA14: (cell type enhanced, 195.6 nCPM)
- B3GNT3: (cell type enhanced, 72.1 nCPM)
- LYPD8: (cell type enhanced, 9.6 nCPM)
- AWAT1 (acyl-CoA wax alcohol acyltransferase 1): (cell type enhanced, 6.0 nCPM)
- AFMID: (cell type enhanced, 140.8 nCPM)
- FOXD2: (cell type enhanced, 13.0 nCPM)
- FFAR4: (cell type enhanced, 126.3 nCPM)
- SPDEF: (cell type enhanced, 308.0 nCPM)
- RASD1: (cell type enhanced, 258.4 nCPM)
- SYNJ2BP: (cell type enhanced, 1.1 nCPM)
- CLRN3: (cell type enhanced, 96.7 nCPM)
- SLC22A23: (cell type enhanced, 380.9 nCPM)
- DYNLRB1: (cell type enhanced, 170.7 nCPM)
- TSPAN8: (cell type enhanced, 666.7 nCPM)
- FOXP4: (cell type enhanced, 52.5 nCPM)
- CRACR2A: (cell type enhanced, 234.3 nCPM)
- HPCAL1: (cell type enhanced, 372.3 nCPM)
- KLB: (cell type enhanced, 22.0 nCPM)
- B3GNT6: (cell type enriched, 92.4 nCPM)
- MARVELD1: (cell type enhanced, 41.3 nCPM)
- PTPRH: (cell type enhanced, 38.1 nCPM)
- TDP2: (cell type enhanced, 222.1 nCPM)
- LRRC19: (cell type enhanced, 23.5 nCPM)
- CANT1: (cell type enhanced, 168.1 nCPM)
- CEACAM5: (group enriched, 86.0 nCPM)
- MOGAT3: (cell type enhanced, 18.0 nCPM)
- PLEK2: (cell type enhanced, 59.7 nCPM)
- F2RL1: (cell type enhanced, 69.1 nCPM)
- STARD5: (cell type enhanced, 24.4 nCPM)
- CHRM4: (cell type enhanced, 14.8 nCPM)
- TERT: (cell type enhanced, 2.7 nCPM)
- RIPK3: (cell type enhanced, 2.4 nCPM)
- TPRN: (cell type enhanced, 59.4 nCPM)
- IER3IP1: (cell type enhanced, 22.2 nCPM)
- HMGCS2 (3-hydroxy-3-methylglutaryl-CoA synthase 2): (cell type enhanced, 275.6 nCPM)
- CYP2W1: (cell type enhanced, 11.3 nCPM)
- NLRC5 (NLR family CARD domain containing 5): (cell type enhanced, 115.3 nCPM)
- FMOD: (cell type enhanced, 78.4 nCPM)
- ANO9: (cell type enhanced, 77.1 nCPM)
- PTPRF: (cell type enhanced, 343.7 nCPM)
- LRRC31 (leucine rich repeat containing 31): (cell type enhanced, 57.8 nCPM)
- NAT2: (cell type enhanced, 9.8 nCPM)
- RAB27A: (cell type enhanced, 376.3 nCPM)
- GMDS: (cell type enhanced, 1679.1 nCPM)
- MTMR11: (cell type enhanced, 105.8 nCPM)
- DHDDS (dehydrodolichyl diphosphate synthase subunit): (cell type enhanced, 127.2 nCPM)
- AKAP5: (cell type enhanced, 35.9 nCPM)
- KAZALD1 (Kazal type serine peptidase inhibitor domain 1): (cell type enhanced, 69.9 nCPM)
- GPR15LG (G protein-coupled receptor 15 ligand): (cell type enhanced, 202.1 nCPM)
- VIL1: (cell type enhanced, 160.1 nCPM)
- TM4SF5: (cell type enhanced, 177.3 nCPM)
- TPSG1: (cell type enriched, 269.4 nCPM)
- IL22RA1: (cell type enhanced, 23.7 nCPM)
- MAPK3: (cell type enhanced, 190.0 nCPM)
- PHGR1: (cell type enhanced, 13186.1 nCPM)
- LGALS9: (cell type enhanced, 181.3 nCPM)
- MAMDC4: (cell type enhanced, 25.3 nCPM)
- ADM2: (cell type enhanced, 7.7 nCPM)
- RNASE4: (cell type enhanced, 103.5 nCPM)
- FA2H: (cell type enhanced, 161.2 nCPM)
- PYCR1: (cell type enhanced, 65.5 nCPM)
- FIBCD1: (cell type enhanced, 16.3 nCPM)
- PARM1: (cell type enhanced, 196.6 nCPM)
- CDHR1: (cell type enhanced, 53.2 nCPM)
- BCL2L15: (cell type enhanced, 43.3 nCPM)
- FXYD3: (cell type enhanced, 26.9 nCPM)
- TLL2: (cell type enhanced, 26.7 nCPM)
- PIGZ: (cell type enhanced, 136.7 nCPM)
- CHCHD10: (cell type enhanced, 637.8 nCPM)
- LEFTY1 (left-right determination factor 1): (cell type enhanced, 52.9 nCPM)
- ENSG00000267881: (group enriched, 146.7 nCPM)
- SLC17A9: (cell type enhanced, 18.2 nCPM)
- AGR2: (cell type enhanced, 6674.9 nCPM)
- CKMT1B: (cell type enhanced, 66.1 nCPM)
- SCNN1A: (cell type enhanced, 372.4 nCPM)
- HOXA9: (cell type enhanced, 24.5 nCPM)
- MYO1D: (cell type enhanced, 950.3 nCPM)
- FCRL4: (group enriched, 3.2 nCPM)
- ADAP1: (cell type enhanced, 39.6 nCPM)
- GFPT1: (cell type enhanced, 461.4 nCPM)
- PADI2: (cell type enhanced, 113.5 nCPM)
- MT-ND1: (cell type enhanced, 14766.0 nCPM)
- RNF103-CHMP3: (cell type enhanced, 71.8 nCPM)
- ACVRL1: (cell type enhanced, 29.0 nCPM)
- CKMT1A: (cell type enhanced, 45.3 nCPM)
- A1CF: (cell type enhanced, 135.0 nCPM)
- DHPS: (cell type enhanced, 20.8 nCPM)
- SMIM31: (cell type enhanced, 178.7 nCPM)
- ACSS2 (acyl-CoA synthetase short chain family member 2): (cell type enhanced, 263.3 nCPM)
- GUCY2C: (cell type enhanced, 129.7 nCPM)
- CAPN5: (cell type enhanced, 144.8 nCPM)
- OSBPL7: (cell type enhanced, 44.9 nCPM)
- COMTD1: (cell type enhanced, 176.2 nCPM)
- ST6GALNAC1: (cell type enhanced, 811.2 nCPM)
- CHAD: (cell type enhanced, 13.4 nCPM)
- HSD11B2: (cell type enhanced, 362.7 nCPM)
- HNF4A: (cell type enhanced, 235.7 nCPM)
- TSPAN13: (cell type enhanced, 377.1 nCPM)
- PPP1R1B: (cell type enhanced, 206.9 nCPM)
- IL17REL: (cell type enhanced, 5.9 nCPM)
- CES3: (cell type enhanced, 31.7 nCPM)
- LRATD1: (cell type enhanced, 118.8 nCPM)
- KDELR3: (cell type enhanced, 57.5 nCPM)
- KLK1: (group enriched, 1406.0 nCPM)
- CDH17: (cell type enhanced, 268.8 nCPM)
- CHP2: (cell type enhanced, 53.5 nCPM)
- TSPAN1: (cell type enhanced, 876.3 nCPM)
- DHRS9: (cell type enhanced, 136.5 nCPM)
- MLPH: (cell type enhanced, 321.3 nCPM)
- NPDC1: (cell type enhanced, 46.5 nCPM)
- EPS8L3: (cell type enhanced, 106.6 nCPM)
- ESRP1: (cell type enhanced, 209.7 nCPM)
- ISX: (cell type enhanced, 18.9 nCPM)
- CDX1: (cell type enhanced, 156.1 nCPM)
- UNC13B: (cell type enhanced, 456.0 nCPM)
- TMEM74B: (cell type enhanced, 18.5 nCPM)
- SLC2A13: (cell type enhanced, 380.7 nCPM)
- NR3C2: (cell type enhanced, 857.5 nCPM)
- OASL: (cell type enhanced, 41.5 nCPM)
- ETHE1: (cell type enhanced, 262.5 nCPM)
- REP15: (cell type enriched, 561.8 nCPM)
- CCL24: (cell type enhanced, 47.7 nCPM)
- EXOC3L4: (cell type enhanced, 17.3 nCPM)
- ENTPD8: (group enriched, 243.0 nCPM)
- WNK4: (cell type enhanced, 115.9 nCPM)
- CREB3L1: (cell type enhanced, 406.4 nCPM)
- MUC2 (mucin 2, oligomeric mucus/gel-forming): (cell type enriched, 575.2 nCPM)
- SLC12A8: (cell type enhanced, 156.6 nCPM)
- ENSG00000267261: (cell type enhanced, 16.5 nCPM)
- NXPE2: (cell type enhanced, 35.8 nCPM)
- CASP5: (cell type enhanced, 8.5 nCPM)
- SEMA4G: (cell type enhanced, 36.9 nCPM)
- STYK1: (cell type enhanced, 46.5 nCPM)
- STAP2: (cell type enhanced, 151.1 nCPM)
- H4C11: (cell type enhanced, 10.5 nCPM)
- ENSG00000111780: (cell type enhanced, 28.6 nCPM)
- HOXB7 (homeobox B7): (cell type enhanced, 79.0 nCPM)
- TMEM141: (cell type enhanced, 51.9 nCPM)
- SLC9A2: (cell type enhanced, 72.8 nCPM)
- TAC3: (cell type enhanced, 16.9 nCPM)
- ATP2A3 (ATPase sarcoplasmic/endoplasmic reticulum Ca2+ transporting 3): (cell type enhanced, 196.9 nCPM)
- GPR35: (cell type enhanced, 42.2 nCPM)
- PLA2G10: (cell type enhanced, 111.9 nCPM)
- GGT6: (cell type enhanced, 71.0 nCPM)
- RASSF6: (cell type enhanced, 202.7 nCPM)
- IYD: (cell type enhanced, 33.1 nCPM)
- SLC10A5 (solute carrier family 10 member 5): (cell type enhanced, 2.7 nCPM)
- MICALL2: (cell type enhanced, 82.5 nCPM)
- EPCAM: (cell type enhanced, 1377.2 nCPM)
- TRANK1: (cell type enhanced, 127.3 nCPM)
- IL10RB: (cell type enhanced, 39.2 nCPM)
- MOGAT2: (cell type enhanced, 46.1 nCPM)
- CAMK2N1 (calcium/calmodulin dependent protein kinase II inhibitor 1): (cell type enhanced, 465.2 nCPM)
- C19orf33: (cell type enhanced, 851.2 nCPM)
- INAVA: (cell type enhanced, 92.5 nCPM)
- HOXB13: (cell type enhanced, 64.3 nCPM)
- SNRPD3: (cell type enhanced, 49.3 nCPM)
- MUC12: (cell type enhanced, 220.4 nCPM)
- HEPH (hephaestin): (cell type enhanced, 233.5 nCPM)
- HRCT1: (cell type enhanced, 62.9 nCPM)
- RNASE1: (cell type enhanced, 570.9 nCPM)
- KCNV1: (cell type enhanced, 2.2 nCPM)
- ELAPOR1: (cell type enhanced, 332.0 nCPM)
- SYT13: (cell type enhanced, 37.6 nCPM)
- TBX10: (group enriched, 138.1 nCPM)
- NRTN: (cell type enhanced, 31.2 nCPM)
- SELENOH: (cell type enhanced, 111.5 nCPM)
- MICAL1: (cell type enhanced, 57.8 nCPM)
- NXPE1: (group enriched, 586.1 nCPM)
- ARL14: (cell type enhanced, 147.3 nCPM)
- KRT8: (cell type enhanced, 3744.4 nCPM)
- RAP1GAP: (cell type enhanced, 155.0 nCPM)
- KRT20: (cell type enhanced, 24.4 nCPM)
- MT1E: (cell type enhanced, 1924.5 nCPM)
- ITM2C: (cell type enhanced, 863.7 nCPM)
- CCL26: (cell type enhanced, 6.4 nCPM)
- NBL1: (cell type enhanced, 201.4 nCPM)
- NHEJ1: (cell type enhanced, 22.4 nCPM)
- TMPRSS7: (cell type enhanced, 8.3 nCPM)
- IFI27: (cell type enhanced, 1558.6 nCPM)
- HOXD13: (cell type enhanced, 9.5 nCPM)
- BCAS1: (cell type enhanced, 1262.8 nCPM)
- SYTL2: (cell type enhanced, 942.2 nCPM)
- DLL4: (cell type enhanced, 95.4 nCPM)
- ACOT7: (cell type enhanced, 159.1 nCPM)
- GMPPA (GDP-mannose pyrophosphorylase A): (cell type enhanced, 62.3 nCPM)
- ENSG00000290318: (cell type enhanced, 3.3 nCPM)
- NBPF4: (cell type enhanced, 1.9 nCPM)
- KCTD14: (cell type enhanced, 19.9 nCPM)
- HOXD1: (cell type enhanced, 22.3 nCPM)
- DNAJC12: (cell type enhanced, 73.4 nCPM)
- LFNG: (cell type enhanced, 36.8 nCPM)
- UGDH: (cell type enhanced, 300.8 nCPM)
- NDUFA13 (NADH:ubiquinone oxidoreductase subunit A13): (cell type enhanced, 319.8 nCPM)
- KRT18 (keratin 18): (cell type enhanced, 3371.7 nCPM)
- HES2: (cell type enhanced, 52.0 nCPM)
- R3HDML: (cell type enhanced, 2.7 nCPM)
- GALNT5: (cell type enhanced, 257.1 nCPM)
- ARFIP2: (cell type enhanced, 124.2 nCPM)
- GABARAP: (cell type enhanced, 247.0 nCPM)
- GALNT3: (cell type enhanced, 249.3 nCPM)
- GFI1: (cell type enhanced, 20.8 nCPM)
